# cytosolic small ribosomal subunit

Organism: Aspergillus nidulans FGSC A4
Source: Gene Ontology annotations
Aspect: cellular component
Evidence codes: IBA biological aspect of ancestor; IEA electronic annotation; ISS sequence or structural similarity

The small subunit of a ribosome located in the cytosol.

Genes annotated directly (4):
- rps19: part of, IBA; ISS PMID:1761226
- rps1 (ribosomal 40S subunit protein S1): part of, IEA
- ANIA_02238 (putative DnaJ domain protein Psi): part of, IEA
- cpcB (guanine nucleotide-binding protein subunit beta): part of, IEA

Genes annotated directly: part of, IBA; IEA (10):
- ANIA_04794 (40S ribosomal protein eS4)
- ANIA_05997 (40S ribosomal protein uS19)
- ANIA_04087 (ribosomal 40S subunit protein S3)
- rps0 (40S ribosomal protein uS2)
- S10a (40S ribosomal protein uS10)
- ANIA_05222 (40S ribosomal protein uS17)
- ANIA_00843 (40S ribosomal protein uS7)
- ANIA_04073 (ribosomal 40S subunit protein S12)
- ANIA_06679 (ribosomal 40S subunit protein S13)
- ANIA_03413 (40S ribosomal protein uS5)

Genes annotated directly: part of, IBA (18):
ANIA_00465 ANIA_00907 ANIA_03706 ANIA_04777 ANIA_04803 ANIA_04916 ANIA_05715 ANIA_05960 ANIA_05979 ANIA_06632 ANIA_08072 ANIA_08705 ANIA_09097 ANIA_09468 ANIA_10130 ANIA_11411 rps21 rps23

Identifier: GO:0022627
Parent terms: is a small ribosomal subunit; part of cytosolic ribosome
